Set: ntrk2
Organism: Homo sapiens
Source: Harmonizome dataset GeneRIF Biological Term Annotations
Set type: biological term
Association: gene-biological term associations from literature-supported statements describing functions of genes
Measurement: association by literature curation
neurotrophic tyrosine kinase, receptor, type 2. This gene encodes a member of the neurotrophic tyrosine receptor kinase (NTRK) family. This kinase is a membrane-bound receptor that, upon neurotrophin binding, phosphorylates itself and members of the MAPK pathway. Signalling through this kinase leads to cell differentiation. Mutations in this gene have been associated with obesity and mood disorders. Alternative splicing results in multiple transcript variants. [provided by RefSeq, May 2014] (NCBI Entrez Gene Database, 4915)

Genes (7):
BDNF, SLC1A3, HTR1B, NTRK2, OPRK1, CHRNA4, SLC1A2
